Organism: Homo sapiens
Source: GTRD 20.06
Method: at least one ChIP-seq meta-cluster of the factor in the promoter, -1000 to +100 bp from the transcription start site

Bound genes (11):
- H2BC5 (H2B clustered histone 5)
- RN7SL600P (RNA, 7SL, cytoplasmic 600, pseudogene)
- H2BC21 (H2B clustered histone 21)
- MT-TF (mitochondrially encoded tRNA phenylalanine)
- ENSG00000272273
- FLOT1 (flotillin 1)
- ROCK1P1 (Rho associated coiled-coil containing protein kinase 1 pseudogene 1)
- MT-RNR1 (mitochondrially encoded 12S RNA)
- BOLA1 (bolA family member 1)
- HIST1H3B
- QRICH1 (glutamine rich 1)

Factor: TUBG1 (tubulin gamma 1)
